# SRGAP2-AS1

Organism: Homo sapiens
Source: Enrichr library lncHUB lncRNA Co-Expression
Set type: genes whose expression correlates most with the named gene across public RNA-seq samples
Resource: https://amp.pharm.mssm.edu/lnchub/

Genes (100):
AGO3, AGO4, ANKRD36, ANKRD36B, ANKRD44, ANKRD61, APAF1, ARL17A, ARL17B, ARRDC5, ATAD2B, BAZ2B, BIN2, BTBD18, C11orf65, CBL, CCDC200, CD300LB, CLEC12A, CNTRL, DMXL2, DOCK2, DOCK8, EBLN2, EVI2B,
FCAR, FGR, GAPT, GCNT7, HELB, HELZ, IL17RA, INO80D, IRAK3, LILRA1, LRRC37A, LYST, MEFV, MIS18BP1, MNDA, MPEG1, MPHOSPH9, MS4A4E, MYO1F, NAIP, NBPF19, NCKAP1L, NKTR, NLRP12, NLRP3,
NPIPB8, NPIPB9, NUTM2G, OCLM, PEAK3, PIK3CG, POU5F2, RASGRP4, RC3H1, RGS18, RPA4, RSKR, RXFP2, SHPRH, SIRPB1, SIRPB2, SIRPD, SPDYE1, SPDYE16, SPDYE2, SPDYE21, SPDYE2B, SPDYE5, SPDYE6, SRGN,
SSH2, SUMO4, TAS2R13, TAS2R19, TAS2R20, TAS2R30, TAS2R31, TAS2R41, TAS2R43, TAS2R46, TAS2R50, TAS2R60, TET2, TMEM170B, TMEM71, TMPPE, TNRC6B, TSSK4, USP15, VPS13B, VPS13C, WDFY2, ZEB2, ZMYM6, ZNF852
